# ATP-dependent H2AZ histone chaperone activity

Organism: Candida albicans SC5314
Source: Gene Ontology annotations
Aspect: molecular function
Evidence codes: IEA electronic annotation

A histone chaperone that mediates the exchange of histone H2A-H2B dimer and histone H2AZ-H2B dimers in a nucleosome, driven by ATP hydrolysis. Some chaperones insert H2AZ-H2B dimers and remove H2A-H2B, while others do the opposite.

Genes annotated directly (3):
- CAALFM_C204770WA (uncharacterized protein): enables, IEA
- CAALFM_C601850WA (uncharacterized protein): enables, IEA
- CAALFM_C204780WA (uncharacterized protein): enables, IEA

Identifier: GO:0140849
Synonyms: ATP-dependent H2A.Z histone chaperone activity
Parent terms: is a ATP-dependent histone chaperone activity
